DNA ligase (ATP) activity
Xenopus tropicalis, Gene Ontology annotations

Catalysis of the reaction: ATP + deoxyribonucleotide(n) + deoxyribonucleotide(m) = AMP + diphosphate + deoxyribonucleotide(n+m).

Identifier: GO:0003910
Parent terms: is a DNA ligase activity
Aspect: molecular function
Evidence codes: IBA biological aspect of ancestor; IEA electronic annotation

Genes annotated directly (3):
- lig1 (ligase I, DNA, ATP-dependent): enables, IEA; IBA
- lig3 (ligase III, DNA, ATP-dependent): enables, IEA; IBA
- lig4 (ligase IV, DNA, ATP-dependent): enables, IEA; IBA
